Gene set: Increased Circulating Phosphate Level MP:0001566
Species: Mus musculus
Database: Enrichr library MGI Mammalian Phenotype Level 4 2024
Set type: genes associated with a phenotype
Resource: http://www.informatics.jax.org/

Genes (146):
Abca2 Abcb4 Adcy1 Adipor1 Ankib1 Apmap Arhgap26 Arrb2 Ascc3 Atp5mk B2m Bmpr1b Bscl2 Camsap1 Capn10 Casr Cast Ccnd2 Chchd10 Cisd2 Cln8 Col4a5 Colec10 Comt Cox19
Cpt2 Csnk1g2 Cul3 Daam2 Dbn1 Dct Ddx39a Diaph2 Dtnbp1 Dynlrb2 Ecpas Eepd1 Elmod1 Emd Enpp4 Fads1 Fcrl2 Fgf23 Galnt3 Gcm2 Gigyf2 Gna11 Gnas Gopc Gpd1
Gpr22 Gstm1 Ppox Hddc2 Hecw1 Hgsnat Hspb8 Ier5l Igsf9 Il2ra Ilk Irf3 Irx6 Itch Kl Klf16 Klk5 Lamp1 Lepr Leprotl1 Lmna Lpp Lrrc3 Lrrk1 Mapkbp1
Mcf2l Mme Mtss2 Myo6 Mysm1 Naa35 Nae1 Ncapd3 Ncs1 Ndrg1 Ndufs1 Ngfr Nisch Nmrk2 Npr3 Nptn Nrsn2 Ociad1 Odf1 Ofcc1 Padi1 Pcdh9 Pde6a Pdzd8 Pgs1
Phospho1 Pik3c2a Pitx3 Pls3 Pm20d1 Prkdc Ptms Ptpdc1 Rap1gap2 Rnf168 Rpl38 Rrm2 Rrm2b Rsad2 Samd9l Sfrp1 Slc38a11 Slc39a8 Slc4a1 Slc6a6 Slc9b2 Smarca2 Smim8 Smoc2 Spatc1
Sptbn2 Stim1 Sun1 Tanc2 Tfap2b Tlk1 Tm9sf3 Tmem174 Tmem72 Tnfrsf11b Ttc39a Txnip Ube2i Unc13c Wwox Wwp1 Zbtb43 Zbtb44 Zc3h12a Zfp593 Znhit1
